Organism: Homo sapiens
Source: ChEA3 tissue library, other lower GI
Content: genes co-expressed with the factor in samples of this tissue

Co-expressed genes (300):
RP1-197J16.2, RPL29P32, FABP5P10, RPSAP35, RP11-174O3.4, PDCL3P7, RP11-60C6.3, CTD-2312P21.1, PRAMEF25, RP11-377D9.1, PRAMEF15, RP11-764I5.1, SSU72L2, RP11-254A17.1, RPL36AP45, CTD-2110K23.1, RPL21P111, RP3-363L9.1, AC092106.2, RPL7P58, ST13P19, CTD-2323K18.2, RP11-549B18.3, RP11-1042B17.1, ANP32D,
RPL21P66, RPL7P38, AC017078.1, RP11-543B16.1, BP-2168N6.1, RP3-432I18.1, RPL12P31, B3GNTL1P1, AC104843.3, RP11-248J23.5, RP11-488C13.1, PPIAL4F, MYADML, RAC1P1, RPS12P28, RP13-401N8.3, SPMIP11, RP11-203I16.7, RP11-16F15.2, ASS1P10, MYL12BP1, RPL36AP29, TULP1, RP11-109L13.1, RP11-586D19.1,
FAM209B, H1-9P, RP11-136I13.1, RP11-573D15.1, RP11-680H20.1, OR10A4, RP11-142L1.3, COQ10BP2, EIF1P1, HNRNPKP4, RP11-347J14.4, PDLIM1P1, FAM106C, RSU1P1, DMBX1, ANP32AP1, USP12PY, ANKRD26P1, SRSF9P1, RP11-500M8.7, AC004893.10, SRP72P1, RPL34P33, RP5-878I13.1, HMGB1P8,
CTC-550B14.1, RP5-1057J7.1, B3GALNT1P1, EIF5AL1, AC003006.7, RPS3AP44, RP11-365D9.1, RPS26P56, RPSAP29, RP11-546B8.5, HSPB1P2, HNRNPA1P43, POM121L8P, AC017079.4, RP3-417G15.1, MCRIP2P1, KRT16, EIF4A1P5, ZAN, RPL15P3, RP11-106D4.3, RPL6P8, KCNG2, CTB-47B8.5, AL360294.1,
BIN2P1, RP11-7G12.1, AC004813.1, RPL36A-HNRNPH2, RP11-641D5.1, RPS26P13, BIRC7, CCDC169-SOHLH2, AC073465.3, DBIL5P, GP1BB, PPIAP11, VSTM5, EIF4BP2, ST13P11, ESPNL, PRELID1P1, AC073610.5, RPSA2, RP11-439A17.5, CTC-232P5.4, HSPA8P14, GSG1L, AC009963.5, RPS24P17,
HSPA9P1, ZCCHC8, LDHBP2, RP11-1166P10.1, NUDT19P5, RP5-1174J21.2, RP11-256K7.1, CTD-2165H16.3, RP5-1120P11.4, RP1-130H16.18, SMYD5, CCR3, RPL21P75, PPEF1, CTC-398G3.1, RP11-367O10.1, THPO, FTLP2, RP11-120J4.1, AC073333.1, LSMEM2, GLB1L2, PLEKHA4, NTRK1, RP11-39C10.1,
C19orf44, RP11-371A22.1, RP11-841C19.1, CYP21A2, RPL36AP10, SMARCD3, NR2F1, RPL12P1, RP11-43D4.2, TREH, ESPNP, RP11-452N17.1, RPL3P4, TPTE, ZNF90, RP11-341N2.5, AC013474.4, MEMO1P1, RPL21P131, RPL26P19, TAFA5, AC005682.6, ADAM23, SLC35E2A, RPS12P2,
RP11-162A12.3, SLC27A3, P3H2, NKD2, RPL14P3, RP11-736N17.11, APBA2, VDAC1P4, RSL24D1P11, CORO2B, METAP1D, CES1P1, CXXC1P1, PLAC8L1, RP11-323I15.2, NCBP2, FADS3, RP11-220D10.1, CTD-2192J16.22, CD4, TMEM138, KCNT1, HYAL1, VWA1, RP11-544A12.5,
IPPK, PLCD1, RPS23P6, INO80B-WBP1, AC090804.1, AATF, GSTT2, GPBAR1, RP11-820K3.3, AC016549.1, MAP1A, CFD, RPL12P15, RPL3P9, AC021106.1, ABC12-47964100C23.1, RBM17P4, C8orf89, PCDHGC5, IRAK1, RPL37AP1, ELOVL3, ENG, TMED10P1, RAB3IL1,
CCDC85B, TNFRSF8, RPSAP14, FKBP1C, SNX32, DLK2, OR52T1P, COX5BP1, SAMD11, CTB-63M22.1, RPL12P10, KCNAB3, RP1-159M24.1, CENPO, CD1B, ALG1L6P, CDH3, FAM89A, ROR2, BASP1, MSRB2, PGAM1P6, SRM, AC096664.1, PLAT,
C1QTNF5, BTF3P2, AC019181.3, PMS2P5, RPL5P27, ATL1, NPAP1P3, RP11-366M4.1, WDR5, ZNF703, ATIC, CCDC102A, DIO3, RP11-397G5.2, CCT4P2, SOX18, RFTN1, SLC5A2, AL590763.16, KCND3, AC079776.4, GOLGA6L3P, SLC6A8, CARD19, KRT8P36,
RPL5P3, RPS2, EIF4A1P10, SIGMAR1, XPOTP1, RPL21P123, TUBB3, RPL3P10, ADCY1, ADAM3A, GRIK1, POTEE, RP11-346D6.4, NPR1, PTPRU, FAM20A, B4GALT7, COLEC11, RPS7P1, RPL23AP24, PC, RPSAP63, FSCN3, AC003080.4, RP11-796G6.1

Transcription factor: GBX1 (gastrulation brain homeobox 1)
